CMR1
Saccharomyces cerevisiae, YeastEnrichr library PPI Hubs BioGRID 2018

Set type: interaction partners of the named gene

Genes (422):
ESF2, CRS5, RAD23, PIF1, ATG1, SOK1, RPC10, POM33, FKS1, MOT1, YCF1, LPD1, YAP1801, UME1, PUP2, NHP6B, HRP1, IXR1, GDH1, YAP1, LSB3, STO1, YMR315W, BDP1, REG1,
MSN2, YKU70, MAS1, YLH47, TIF4631, IOC2, RPS9B, GRX1, SSC1, HHF2, CDC60, JSN1, IMA5, MNN9, PAA1, BSP1, PEP5, RRI2, SKP1, HTA1, TOM1, MIP1, ADK1, CIN10, EGD2,
NVJ2, UTR2, RPC40, NUP170, ATG42, SAM1, GAS1, SUR7, RSC2, SUM1, ABF2, PRE6, GSC2, DNM1, RLI1, BBC1, YPR1, MPH1, PRE5, EFR3, ZIP1, YPK1, CPR6, HXT1, RPD3,
RNR4, SDD3, HHT1, RNH1, YML6, RSB1, SOD1, RSC8, INO1, YPL245W, PIH1, GIM5, TMA17, QCR7, SPT16, GCD11, MSH6, PUF2, UTP22, ADP1, PTP3, MET6, AZF1, AAH1, YTA7,
SNF6, GLT1, GIR2, SMC3, RAD7, ITC1, RVS161, MIT1, CUE1, CKI1, TOP3, UTP20, YCG1, MCM7, SGV1, STF2, RAP1, ARO1, RPC53, MAK21, RIM20, RPC11, ACS2, MYO4, MHF2,
RPC37, HIR3, RAD59, TDP1, PUF4, RAD4, DSN1, CDC53, RFC2, YPT31, GPM1, DBP9, SWI1, KRR1, TRI1, YBT1, NOP15, CCT8, YKU80, APN1, CIP1, ECM33, SNQ2, MHF1, MSH2,
CCT5, RPL33A, SDA1, MSH3, SLA1, PIM1, RPB3, APL4, YAF9, RPB5, ZUO1, RPO26, NTF2, PHO81, NOP7, MSN4, TOP1, SEM1, PDA1, MSL5, ARF1, PRE10, OYE2, TDH1, UBA1,
SEC1, RPC34, VAR1, FHL1, RTT102, GVP36, RFA2, RPN1, CMR1, HTA2, HHF1, GAD1, HHT2, YEF3, TFB4, RPL1A, OSW1, MTF1, PDX1, NUP60, XRN1, COG6, POB3, ISW1, KIN1,
FIP1, RAD51, LIP1, ATG26, RPO31, PRS3, YPL077C, CCT2, SEC18, XRS2, HIR1, TAF9, NPL6, ROD1, ILS1, CBK1, KAP123, VPS13, SNF12, PUF3, PDR1, MCM6, PML39, BMH1, SUP45,
CDC3, TCD2, TCP1, HIS3, PIB2, RSC58, SDC1, PBI2, YBR085C-A, YKT6, AKL1, CAM1, MGM101, RSM7, GDI1, MAM33, SKN7, PCA1, HEK2, HPC2, ZDS1, VMA2, EFT1, CDC10, YLR363W-A,
ADH1, NMD3, YMR050C, SEC24, SMX3, DBP8, APL3, HEM14, VMA6, MCM3, HXT5, HXK1, GGA2, VMR1, HAT2, MTE1, DUR1, EXO5, EAP1, PMA1, STB4, ALD3, DNF2, YOR142W-B, MHP1,
RPB8, HMO1, GSP2, SEC4, CCE1, IDI1, SCD5, HSP26, MED8, FAA4, CCT3, DIG1, RPC82, RIM1, YMR114C, ECM1, SKT5, FBA1, UTP10, HAT1, RPP2A, PRI1, RET1, IMD3, ARO4,
ITR1, PRE9, GCN20, SAN1, SEC16, BRF1, RFA3, MUM2, STH1, HTB1, VID27, RSC6, CDC33, POL32, RAS2, LSC1, TEL2, SIN3, YEH1, RTT106, CCT6, TPD3, YNL134C, NMA111, UME6,
ARP9, HMI1, BEM3, IES1, CCT4, CHD1, PIN4, SUP35, IMD2, TRM3, FRD1, GRX8, CPA2, SRP1, STE5, UBI4, LSM4, UBR2, HRT1, FMP45, POL4, PGI1, PAM1, GUK1, PDC1,
BOI2, CYC2, TOP2, SKO1, PAL1, BNI1, CCT7, HSL1, RMI1, GSY2, NAM7, HSC82, FMP42, RIE1, SWP82, RAD52, RRP12, TOA2, RAD16, PDB1, YGL039W, AOS1, COG4, RFC3, HXK2,
SGF11, MCK1, NCW1, IPP1, NOC4, MAE1, LAT1, PDR12, PSP1, RFA1, NUT2, RCO1, ERG20, HSP60, NCB2, RPS21A, CDC31, MRM2, MLF3, YPT32, TPO1, IRC5, ARP2, NUP133, DOT5,
PAN1, PRS5, SSA4, MCM4, RFC1, SGS1, HTB2, SWI3, VPS60, UGA1, LEO1, HIF1, TUM1, VTS1, PNO1, RTN2, RRP8, APA1, TAF14, HTZ1, TRP2, CLU1
